Organism: Homo sapiens
Source: Harmonizome dataset GO Biological Process Annotations
Set type: biological process
Association: gene-biological process associations from curated gene annotations
Measurement: association by literature curation

Genes (7):
CCL5, THBS1, CMKLR1, C3AR1, CCL2, PTPRJ, RARRES2

Set: positive regulation of macrophage chemotaxis
Any process that increases the rate, frequency or extent of macrophage chemotaxis. Macrophage chemotaxis is the movement of a macrophage in response to an external stimulus. (Gene Ontology, GO_0010759)
Link: http://amigo.geneontology.org/amigo/term/GO:0010759
